posterior neural tube
Danio rerio, FishEnrichr library Phenotype GeneRIF Predicted zscore

Set type: genes predicted for the term from their co-expression with genes already linked to it

Genes (84):
mab21l2 fzd3a pou5f3 hoxb1a rad21a dld rho ctnnb1 ntn2 smo etv5b gspt1l prickle1b smarcc1a vrtn ddx39ab dvl2 otx2a bms1 gli1 cdx4 rarab guca1c lft1 sox11b
ninl tbx16 lamb1a ptch2 wnt5b crb1 cyp26a1 dock5 nucleolin cers2b opn1lw1 pax3b etv4 dag1 elovl4b fzd7b gli2b hdac1 unc119a1 snai1a greb1 sae1 alcamb tbxta bmp4
duox tcf3a ror2 gatd3l fzd7a itgb8 crabp2b znfl1 hes6 acvr2ba smarca4a fbl igf2bp1 vox tll1 dcbld2 her7 elavl1a her1 lrp2a hs3st3l wnt3a dkk1b chd7 lama1
akap12b apela ncor1 znf703 vangl2 gas2l3 wnt11 rbp3 fbn3
